regulation of microglial cell migration
Homo sapiens, Harmonizome dataset GO Biological Process Annotations 2025

Link: http://amigo.geneontology.org/amigo/term/GO:1904139
Set type: biological process
Association: gene-biological process associations from curated gene annotations
Measurement: association by literature curation

Genes (7):
P2RX4 CCL3 CX3CL1 CSF1 CX3CR1 P2RY12 TREM2
